GO term: phosphatidyl-N-methylethanolamine N-methyltransferase activity
Species: Bos taurus
Database: Gene Ontology annotations
Description: Catalysis of the reaction: S-adenosyl-L-methionine + phosphatidyl-N-methylethanolamine = S-adenosyl-L-homocysteine + phosphatidyl-N-dimethylethanolamine. Also catalyzes the transfer of a further methylgroup, producing phosphatidylcholine.
Identifier: GO:0000773
Synonyms: PLMT
Parent terms: is a N-methyltransferase activity; is a S-adenosylmethionine-dependent methyltransferase activity
Aspect: molecular function
Evidence codes: IBA biological aspect of ancestor; IEA electronic annotation

Genes annotated directly (1):
- PEMT (phosphatidylethanolamine N-methyltransferase): enables, IEA; IBA
